glutamate receptor binding
Mus musculus, Gene Ontology annotations

Binding to a glutamate receptor.

Identifier: GO:0035254
Parent terms: is a signaling receptor binding
Child terms with annotated genes: ionotropic glutamate receptor binding (55); G protein-coupled glutamate receptor binding (15)
Aspect: molecular function
Evidence codes: IBA biological aspect of ancestor; IPI physical interaction; ISO sequence orthology

Genes annotated directly (6):
- Akap5 (A kinase anchor protein 5): enables, IBA; ISO
- Camk2a (calcium/calmodulin-dependent protein kinase II alpha): enables, IPI with Grin2b (has input Grin2b) PMID:16710293
- Ptpn4 (protein tyrosine phosphatase, non-receptor type 4): enables, IPI with Grin2a (occurs in hippocampus; has input Grin2a) PMID:33158444; IPI with Grin2b (occurs in hippocampus; has input Grin2b) PMID:33158444
- Syndig1 (synapse differentiation inducing 1): enables, IPI with Gria1 PMID:20152115; IPI with UniProtKB:P23819 PMID:20152115
- Plcg1 (phospholipase C, gamma 1): enables, IPI with Grin2b (has input Grin2b) PMID:16710293
- Rasgrf1 (RAS protein-specific guanine nucleotide-releasing factor 1): enables, IPI with Grin2b (has input Grin2b) PMID:16710293

Genes annotated directly: enables, ISO (12):
- Gria2 (glutamate receptor, ionotropic, AMPA2 (alpha 2))
- Atp2b2 (ATPase, Ca++ transporting, plasma membrane 2)
- Grip2 (glutamate receptor interacting protein 2)
- Arpc2 (actin related protein 2/3 complex, subunit 2)
- Grin2b (glutamate receptor, ionotropic, NMDA2B (epsilon 2))
- Phaf1 (phagosome assembly factor 1)
- Gria1 (glutamate receptor, ionotropic, AMPA1 (alpha 1))
- Ptk2b (PTK2 protein tyrosine kinase 2 beta)
- Homer2 (homer scaffolding protein 2)
- Grin1 (glutamate receptor, ionotropic, NMDA1 (zeta 1))
- Grin2a (glutamate receptor, ionotropic, NMDA2A (epsilon 1))
- Dlg4 (discs large MAGUK scaffold protein 4)

Further genes annotated to more specific terms (62):
- Adora2a (adenosine A2a receptor)
- Adrb2 (adrenergic receptor, beta 2)
- Agap2 (ArfGAP with GTPase domain, ankyrin repeat and PH domain 2)
- Cabp1 (calcium binding protein 1)
- Cacng2 (calcium channel, voltage-dependent, gamma subunit 2)
- Cacng3 (calcium channel, voltage-dependent, gamma subunit 3)
- Cacng4 (calcium channel, voltage-dependent, gamma subunit 4)
- Cacng8 (calcium channel, voltage-dependent, gamma subunit 8)
- Calm1 (calmodulin 1)
- Calm2 (calmodulin 2)
- Calm3 (calmodulin 3)
- Canx (calnexin)
- Cdk5 (cyclin dependent kinase 5)
- Cdk5r1 (cyclin dependent kinase 5, regulatory subunit 1)
- Ctnnb1 (catenin beta 1)
- Dlg1 (discs large MAGUK scaffold protein 1)
- Dlg2 (discs large MAGUK scaffold protein 2)
- Dlg3 (discs large MAGUK scaffold protein 3)
- Dnm3 (dynamin 3)
- Drd2 (dopamine receptor D2)
- Eml2 (echinoderm microtubule associated protein like 2)
- Esr1 (estrogen receptor 1 (alpha))
- Flot1 (flotillin 1)
- Flot2 (flotillin 2)
- Fus (fused in sarcoma)
- Fyn (Fyn proto-oncogene, Src family tyrosine kinase)
- Gnas (GNAS complex locus)
- Grip1 (glutamate receptor interacting protein 1)
- Gripap1 (GRIP1 associated protein 1)
- Gsk3b (glycogen synthase kinase 3 beta)
- Homer1 (homer scaffolding protein 1)
- Homer3 (homer scaffolding protein 3)
- Igsf11 (immunoglobulin superfamily, member 11)
- Il1r1 (interleukin 1 receptor, type I)
- Map1a (microtubule-associated protein 1 A)
- mt-Nd2 (NADH dehydrogenase 2, mitochondrial)
- Myo5b (myosin VB)
- Necab2 (N-terminal EF-hand calcium binding protein 2)
- Nedd4 (neural precursor cell expressed, developmentally down-regulated 4)
- Neto1 (neuropilin (NRP) and tolloid (TLL)-like 1)
- Neto2 (neuropilin (NRP) and tolloid (TLL)-like 2)
- Nherf1 (NHERF family PDZ scaffold protein 1)
- Nsf (N-ethylmaleimide sensitive fusion protein)
- Nsg1 (neuron specific gene family member 1)
- Ophn1 (oligophrenin 1)
- Oxtr (oxytocin receptor)
- Pias3 (protein inhibitor of activated STAT 3)
- Pick1 (protein interacting with C kinase 1)
- Prnp (prion protein)
- Pten (phosphatase and tensin homolog)
- Rab4a (RAB4A, member RAS oncogene family)
- Rapsn (receptor-associated protein of the synapse)
- Sdcbp (syndecan binding protein)
- Shank1 (SH3 and multiple ankyrin repeat domains 1)
- Shank2 (SH3 and multiple ankyrin repeat domains 2)
- Shank3 (SH3 and multiple ankyrin repeat domains 3)
- Shisa6 (shisa family member 6)
- Shisa7 (shisa family member 7)
- Snx27 (sorting nexin family member 27)
- Sqstm1 (sequestosome 1)
- Src (src proto-oncogene, non-receptor tyrosine kinase)
- Ube2i (ubiquitin-conjugating enzyme E2I)
